GO term: regulation of epithelial cell migration
Species: Gallus gallus
Database: Gene Ontology annotations
Description: Any process that modulates the frequency, rate or extent of epithelial cell migration.
Identifier: GO:0010632
Parent terms: is a regulation of cell migration; is a regulation of multicellular organismal process
Regulates: regulates epithelial cell migration
Child terms with annotated genes: negative regulation of epithelial cell migration (8); positive regulation of epithelial cell migration (27); regulation of keratinocyte migration (9)
Aspect: biological process
Evidence codes: IEA electronic annotation

Genes annotated directly (3):
- ARSB (arylsulfatase B): involved in, IEA
- SASH1 (SAM and SH3 domain containing 1): involved in, IEA
- SRC (SRC proto-oncogene, non-receptor tyrosine kinase): involved in, IEA

Further genes annotated to more specific terms (34):
- ADAM9 (ADAM metallopeptidase domain 9)
- ADIPOR1 (adiponectin receptor 1)
- ARF6 (ADP ribosylation factor 6)
- BMPR2 (bone morphogenetic protein receptor type 2)
- CAPN7 (calpain 7)
- CTSH (cathepsin H)
- DAB2IP (DAB2 interacting protein)
- DOCK5 (dedicator of cytokinesis 5)
- DUSP10 (dual specificity phosphatase 10)
- ENPP2 (ectonucleotide pyrophosphatase/phosphodiesterase 2)
- EPB41L4B (erythrocyte membrane protein band 4.1 like 4B)
- FGF10 (fibroblast growth factor 10)
- HBEGF (heparin binding EGF like growth factor)
- HIF1A (hypoxia inducible factor 1 alpha subunit)
- INFG (interferon gamma)
- IQSEC1 (IQ motif and Sec7 domain 1)
- MMP9 (matrix metallopeptidase 9)
- MTOR (mechanistic target of rapamycin)
- PFN2 (profilin 2)
- PLCG1 (phospholipase C gamma 1)
- PLCG1L (phospholipase C gamma 1 like)
- PLCG2 (phospholipase C gamma 2)
- PPM1F (protein phosphatase, Mg2+/Mn2+ dependent 1F)
- PRKCE (protein kinase C epsilon)
- PTEN (phosphatase and tensin homolog)
- PTPN23 (protein tyrosine phosphatase, non-receptor type 23)
- PTPRG (protein tyrosine phosphatase, receptor type G)
- PTPRR (protein tyrosine phosphatase, receptor type R)
- RAB11A (RAB11A, member RAS oncogene family)
- RREB1 (ras responsive element binding protein 1)
- SOX9 (SRY-box 9)
- TGFB2 (transforming growth factor beta 2)
- VIL1 (villin 1)
- VIM (vimentin)
